Organism: Dictyostelium discoideum
Source: Gene Ontology annotations
Aspect: biological process
Evidence codes: IMP mutant phenotype

Genes annotated directly (9):
- atg5 (autophagy protein 5): acts upstream of or within, IMP PMID:31051160
- atg9 (autophagy protein 9): acts upstream of or within, IMP PMID:31051160
- DDB_G0271892 (hypothetical protein): acts upstream of or within, IMP PMID:28955959
- gnt2 (GlcNAc transferase): acts upstream of or within, IMP PMID:1692841
- pks5 (beta-ketoacyl synthase family protein): acts upstream of or within, IMP PMID:36252029
- plc (phosphoinositide-specific phospholipase C): acts upstream of or within, IMP PMID:7657715
- pldB (phospholipase D1): acts upstream of or within, IMP PMID:28257811
- regA (cAMP phosphodiesterase): acts upstream of or within, IMP PMID:24511612
- stlA (beta-ketoacyl synthase family protein): acts upstream of or within, IMP PMID:21438914

Further genes annotated to more specific terms (25):
sir2D, aarA, psenB, sir2A, DDB_G0268168, psenA, DDB_G0287317, pkaC, DDB_G0282861, erkB, canA, pip5k3, DDB_G0288147, DDB_G0273611, DDB_G0289105, cdk8, atg7, aph1, acrA, set1, ncstn, DDB_G0273139, paxB, forC, dhkD

GO term: sorocarp sorus development
The process whose specific outcome is the progression of the sorocarp sorus over time, from its formation to the mature structure. A sorocarp sorus is the spore containing structure of a sorocarp.
Identifier: GO:0048837
Synonyms: sorocarp sorus formation; sorocarp spore head formation
Parent terms: is a socially cooperative development; part of culmination involved in sorocarp development
Child terms with annotated genes: sorocarp spore cell differentiation (27)
